Hyperhidrosis
Homo sapiens, Rat Genome Database disease ontology annotations

Excessive sweating. In the localized type, the most frequent sites are the palms, soles, axillae, inguinal folds, and the perineal area. Its chief cause is thought to be emotional. Generalized hyperhidrosis may be induced by a hot, humid environment, by fever, or by vigorous exercise.

Identifier: DOID:9004062
Parent terms: is a sweat gland disease
Child terms with annotated genes: cold-induced sweating syndrome (4); HELIX syndrome (1); isolated hyperchlorhidrosis (1)
Evidence codes: IAGP association of genotype and phenotype; IEP expression pattern

Genes annotated directly (53):
- ALDH18A1 (aldehyde dehydrogenase 18 family member A1): IAGP from ClinVar PMID:28492532
- COL1A1 (collagen type I alpha 1 chain): IAGP from ClinVar PMID:16786509
- SLC25A24 (solute carrier family 25 member 24): IAGP from ClinVar PMID:25741868
- KCNA1 (potassium voltage-gated channel subfamily A member 1): IAGP from ClinVar PMID:28492532
- COL5A1 (collagen type V alpha 1 chain): IAGP from ClinVar PMID:25741868
- TERT (telomerase reverse transcriptase): IAGP from ClinVar PMID:28492532
- SPOP (speckle type BTB/POZ protein): IAGP from ClinVar PMID:25741868
- TLK2 (tousled like kinase 2): IAGP from ClinVar PMID:28492532
- KCNQ2 (potassium voltage-gated channel subfamily Q member 2): IAGP from ClinVar PMID:28492532
- MARS1 (methionyl-tRNA synthetase 1): IAGP from ClinVar PMID:24103465
- CDK13 (cyclin dependent kinase 13): IAGP from ClinVar PMID:25741868
- PIK3CA (phosphatidylinositol-4,5-bisphosphate 3-kinase catalytic subunit alpha): IAGP from ClinVar PMID:27631024
- MT-RNR1 (mitochondrially encoded 12S RNA): IAGP from ClinVar PMID:24033266; IAGP from ClinVar PMID:25741868
- MAGEL2 (MAGE family member L2): IAGP from ClinVar PMID:25473036
- HBB (hemoglobin subunit beta): IAGP from ClinVar PMID:11830454
- SLC6A8 (solute carrier family 6 member 8): IAGP from ClinVar PMID:25741868
- MEGF10 (multiple EGF like domains 10): IAGP from ClinVar; IAGP from ClinVar PMID:25741868
- SCN4A (sodium voltage-gated channel alpha subunit 4): IAGP from ClinVar PMID:1310898
- CEBPA (CCAAT enhancer binding protein alpha): IAGP from ClinVar PMID:19731081
- EHMT1 (euchromatic histone lysine methyltransferase 1): IAGP from ClinVar PMID:25741868
- CFTR (CF transmembrane conductance regulator): IAGP from ClinVar PMID:11186891
- FASLG (Fas ligand): IAGP from ClinVar PMID:28492532
- MT-TL1 (mitochondrially encoded tRNA leucine 1 (UUA/G)): IAGP from ClinVar PMID:12729737
- GAA (alpha glucosidase): IAGP from ClinVar PMID:11071489
- SLC2A10 (solute carrier family 2 member 10): IAGP from ClinVar PMID:17935213
- HEXA (hexosaminidase subunit alpha): IAGP from ClinVar PMID:12108829
- DYSF (dysferlin): IAGP from ClinVar PMID:17698709
- COL1A2 (collagen type I alpha 2 chain): IAGP from ClinVar PMID:10027910; IAGP from ClinVar PMID:28492532
- ANO5 (anoctamin 5): IAGP from ClinVar PMID:28492532
- MEFV (MEFV innate immunity regulator, pyrin): IAGP from ClinVar PMID:10090880
- CHIT1 (chitinase 1): IAGP from ClinVar PMID:25741868
- MT-TV (mitochondrially encoded tRNA valine): IAGP from ClinVar PMID:31965079
- EARS2 (glutamyl-tRNA synthetase 2, mitochondrial): IAGP from ClinVar PMID:22492562
- DNAJB6 (DnaJ heat shock protein family (Hsp40) member B6): IAGP from ClinVar PMID:25741868
- TNXB (tenascin XB): IAGP from ClinVar PMID:25741868
- TGM1 (transglutaminase 1): IAGP from ClinVar PMID:18948357
- SCAF4 (SR-related CTD associated factor 4): IAGP from ClinVar PMID:25741868
- POMT2 (protein O-mannosyltransferase 2): IAGP from ClinVar PMID:28492532
- MYH11 (myosin heavy chain 11): IAGP from ClinVar PMID:25741868
- OPA3 (outer mitochondrial membrane lipid metabolism regulator OPA3): IAGP from ClinVar PMID:25741868
- YPEL3 (yippee like 3): IAGP from ClinVar PMID:25741868
- NSD1 (nuclear receptor binding SET domain protein 1): IAGP from ClinVar PMID:15942875
- CAT (catalase): IEP PMID:16718367
- ADNP (activity dependent neuroprotector homeobox): IAGP from ClinVar PMID:24531329
- NLRP3 (NLR family pyrin domain containing 3): IAGP from ClinVar PMID:11687797
- SBF1 (SET binding factor 1): IAGP from ClinVar PMID:41737274
- MGME1 (mitochondrial genome maintenance exonuclease 1): IAGP from ClinVar PMID:25058219
- SLC6A1 (solute carrier family 6 member 1): IAGP from ClinVar PMID:28492532
- MRPL3 (mitochondrial ribosomal protein L3): IAGP from ClinVar PMID:28492532
- PTCH1 (patched 1): IAGP from ClinVar PMID:16301862
- CHRNB2 (cholinergic receptor nicotinic beta 2 subunit): IAGP from ClinVar PMID:26467025
- ACADM (acyl-CoA dehydrogenase medium chain): IAGP from ClinVar PMID:11346377
- GFER (growth factor, augmenter of liver regeneration): IAGP from ClinVar PMID:25741868

Genes annotated directly: IAGP from ClinVar (20):
- AGK (acylglycerol kinase)
- ASH1L (ASH1 like histone lysine methyltransferase)
- ASXL3 (ASXL transcriptional regulator 3)
- EIF5A (eukaryotic translation initiation factor 5A)
- GRIN2D (glutamate ionotropic receptor NMDA type subunit 2D)
- HNRNPU (heterogeneous nuclear ribonucleoprotein U)
- HSPB1 (heat shock protein family B (small) member 1)
- KDM5B (lysine demethylase 5B)
- KMT2E (lysine methyltransferase 2E (inactive))
- LTBP4 (latent transforming growth factor beta binding protein 4)
- MATR3 (matrin 3)
- MT-ATP6 (mitochondrially encoded ATP synthase 6)
- MT-CYB (mitochondrially encoded cytochrome b)
- MYO7B (myosin VIIB)
- OPA1 (OPA1 mitochondrial dynamin like GTPase)
- PAX9 (paired box 9)
- PDX1 (pancreatic and duodenal homeobox 1)
- QRICH1 (glutamine rich 1)
- SMS (spermine synthase)
- SON (SON DNA and RNA binding protein)

Further genes annotated to more specific terms (6):
- CA12 (carbonic anhydrase 12)
- CLCF1 (cardiotrophin like cytokine factor 1)
- CLDN10 (claudin 10)
- CRLF1 (cytokine receptor like factor 1)
- KLHL7 (kelch like family member 7)
- NOD2 (nucleotide binding oligomerization domain containing 2)
